# abnormality of magnesium homeostasis

Organism: Homo sapiens
Source: Harmonizome dataset GWASdb SNP-Phenotype Associations
Set type: phenotype
Association: gene-phenotype associations by manual GWAS curation
Measurement: genetic association by data aggregation from genome-wide association and other genetic association studies

An abnormality of magnesium ion homeostasis. (Human Phenotype Ontology, HP_0004921)

Genes (65):
MUC1 TRPM6 SHROOM3 MECOM PIGH LUZP2 CCN4 RSPH1 LINC01588 PRMT7 MAGI2 LRRC4C KIRREL3 DHX33 MX2 CPVL HPCAL1 GLIS3 CNTN6 GLCE DOCK1 SLIT3 JPH3 CEP120 RHOBTB2
INPP5F SBNO2 PRICKLE2 DTNA SERAC1 ARID1B VAT1L YPEL2 VPS72 RBM47 SLC37A1 PTPN2 TNFRSF10B MYO16 NRG3 CSMD1 ETS1 MYO1D CUX2 MS4A6A RYR3 PI4KB SYTL2 ANKS1B NAV3
RASGRF2 FGF14 PTPRT FBXL21P BORCS5 TCF12 SEC24D PRKN SOAT2 CSRP3 SYNPR RIN2 PIP5K1A FYB1 GLRA3

Link: http://jjwanglab.org/gwasdb/gwasdb2/gwasdb2/go_trait/HP:0004921
